cellular response to interleukin-4
Sus scrofa, Gene Ontology annotations

Any process that results in a change in state or activity of a cell (in terms of movement, secretion, enzyme production, gene expression, etc.) as a result of an interleukin-4 stimulus.

Identifier: GO:0071353
Synonyms: cellular response to IL-4
Parent terms: is a response to interleukin-4; is a cellular response to cytokine stimulus
Child terms with annotated genes: interleukin-4-mediated signaling pathway (6)
Aspect: biological process
Evidence codes: IEA electronic annotation

Genes annotated directly: involved in, IEA (6):
RUFY4, XCL1, SHPK, GATA3, LEF1, DCSTAMP

Further genes annotated to more specific terms (6):
IL4, JAK3, STAT6, JAK1, IL4R, STAT5A
